Organism: Caenorhabditis elegans
Source: Alliance of Genome Resources disease annotations
Evidence codes: IEA electronic annotation

Associated genes (1):
- C32F10.8 (alanine transaminase): implicated via orthology, IEA based on GPT2 (Hsa)

Disease: neurodevelopmental disorder with spastic paraplegia and microcephaly
An amino acid metabolic disorder characterized delayed psychomotor development with delayed walking, moderately to severely impaired intellectual development, and poor or absent speech that has material basis in homozygous or compound heterozygous mutation in the GPT2 gene on chromosome 16q11.2. Postnatal microcephaly and spastic paraplegia are also common.
Identifier: DOID:0070542
Synonyms: autosomal recessive mental retardation 49; glutamate pyruvate transaminase 2 deficiency; GPT2 deficiency; GPT2-RELATED CONDITION; GPT2-RELATED NEURODEVELOPMENTAL DISORDER; MRT49
Parent terms: is a autosomal recessive intellectual developmental disorder; is a amino acid metabolic disorder
